# histone H2AQ104 methyltransferase activity

Organism: Xenopus laevis
Source: Gene Ontology annotations
Aspect: molecular function
Evidence codes: ISS sequence or structural similarity

Catalysis of the reaction: L-glutamine(104)-[histone H2A] + S-adenosyl-L-methionine = N(5)-methyl-L-glutamine(104)-[histone H2A] + S-adenosyl-L-homocysteine + H+. Note that this corresponds to Q105 in yeast.

Genes annotated directly (1):
- fbl.S (fibrillarin S homeolog): enables, ISS

Identifier: GO:1990259
Synonyms: histone glutamine methylase activity; histone glutamine methyltransferase activity; histone-glutamine methyltransferase activity; histone-glutamine N-methyltransferase activity
Parent terms: is a protein-glutamine N-methyltransferase activity; is a histone H2A methyltransferase activity
